Organism: Caenorhabditis elegans
Source: WormCat

Genes (257):
mir-65, mir-793, mir-1819, mir-789.1, mir-248, mir-8203, mir-2217.4, mir-4937, mir-1022, mir-5547, mir-1822, mir-5593.2, mir-797, mir-124, lsy-6, mir-4807, mir-356.2, mir-4815, mir-51, mir-260, mir-1018, mir-5551, mir-267, mir-4930, mir-73,
mir-1821, mir-261, mir-4925, mir-8204, mir-237, mir-228, mir-4812, mir-59, mir-786, mir-250, mir-8192, mir-8198, mir-8186.2, mir-360, mir-74, mir-77, mir-2217.5, mir-64, mir-235, mir-247, mir-5553, mir-57, mir-4809, mir-44, mir-266,
mir-8191, mir-49, mir-1832.2, mir-35, mir-253, mir-257, mir-58.2, mir-1817, mir-4936, mir-4805, mir-2219, mir-239.2, mir-268, mir-231, mir-245, mir-4938, mir-273, mir-229, mir-1021, mir-8194, mir-82, Y73B6A.17, mir-37, mir-1829.1, mir-269,
mir-236, mir-258.2, mir-8207, mir-5593.1, mir-2953, mir-789.2, mir-799, mir-34, mir-246, mir-42, mir-40, mir-4935, mir-242, mir-4810.1, mir-271, mir-356.1, B0462.6, mir-357, mir-2214, mir-5546, mir-1824, mir-359, mir-4934, mir-5550, mir-1829.3,
mir-1820, mir-39, mir-5592.1, mir-8206, mir-45, mir-8211, mir-265, mir-2218.2, mir-47, mir-358, lin-4, mir-4933, mir-272, mir-4916, mir-788, mir-4806, mir-240, mir-46, mir-72, mir-787, mir-1830, mir-2220, mir-252, mir-80, mir-1020,
mir-60, mir-67, mir-2215, mir-61, mir-2211, mir-8199, mir-2217.3, mir-2, mir-8212, mir-4926, mir-4924, let-7, mir-270, mir-230, mir-2218.1, mir-2209.2, mir-1832.1, mir-232, mir-8187, mir-794, mir-8197, mir-241, mir-8186.1, mir-4808, mir-79,
mir-4922.2, mir-255, mir-8201, mir-1833, mir-8209, mir-254, mir-63, mir-4932, mir-75, mir-1818, mir-2221, mir-2217.1, mir-800, mir-796, mir-70, mir-87, mir-233, mir-238, mir-4927, mir-54, mir-81, mir-85, mir-4811, mir-234, mir-58.1,
mir-38, mir-8190, mir-8193, mir-53, mir-1, mir-4923.1, mir-2208.2, mir-56, mir-8196.2, mir-249, mir-795, mir-41, mir-251, mir-798, F09A5.15, mir-5592.2, mir-8195, mir-8188, mir-8208, mir-4929, mir-5545, mir-5594, mir-5548, mir-36, mir-4810.2,
mir-4931, mir-2217.2, mir-2212, mir-5552, mir-2209.1, mir-48, mir-52, mir-1019, mir-2216, mir-43, mir-243, mir-355, mir-4814, mir-62, mir-1823, mir-4920, mir-264, mir-71, mir-256, mir-50, mir-78, mir-2210, mir-259, mir-784, mir-1828,
mir-8210, mir-66, mir-244, mir-8189, mir-258.1, mir-4923.2, mir-785, mir-354, mir-2208.1, mir-1829.2, mir-83, mir-790, mir-76, mir-4921, mir-2209.3, mir-86, mir-353, mir-8200, mir-55, mir-4813, mir-8196.1, mir-792, mir-84, mir-2207, mir-8202,
mir-8205, mir-262, mir-791, mir-5595, mir-239.1, mir-90, mir-2213

Category: Non-coding RNA: miRNA
